Relations of Homo sapiens SCAMP4 in curated interaction databases, through Pathway Commons

SCAMP4 interacts with ABHD6 (IntAct/BioGRID) [PMID 32296183]; AQP6 (IntAct/BioGRID) [PMID 32296183]; BIK (IntAct/BioGRID) [PMID 32296183]; BSCL2 (BioGRID) [PMID 33961781]; CCR9 (IntAct/BioGRID) [PMID 28298427]; CFTR (IntAct) [PMID 36012204]; CGRRF1 (IntAct/BioGRID) [PMID 32296183]; CLDN7 (IntAct/BioGRID) [PMID 32296183]; CREB3 (BioGRID) [PMID 21516116]; EBP (IntAct/BioGRID) [PMID 32296183]; ELAVL1 (BioGRID) [PMID 19322201]; EMP3 (BioGRID) [PMID 33961781]; EVI2B (IntAct/BioGRID) [PMID 32296183]; GDPD5 (IntAct/BioGRID) [PMID 28514442, 33961781]; GPR152 (IntAct/BioGRID) [PMID 32296183]; GPR37 (IntAct) [PMID 32814053]; GRN (IntAct) [PMID 32814053]; KCNJ6 (IntAct/BioGRID) [PMID 32296183]; LAMP2 (BioGRID) [PMID 34079125]; LMBR1L (BioGRID) [PMID 31073040]; MDFI (IntAct/BioGRID) [PMID 32296183]; RAB11B (BioGRID) [PMID 35271311]; RAB14 (BioGRID) [PMID 35271311]; REEP5 (IntAct/BioGRID) [PMID 26496610, 28514442, 33961781]; SLC10A1 (IntAct/BioGRID) [PMID 32296183].
SCAMP4 interacts with SLC10A6 (IntAct/BioGRID) [PMID 32296183]; SPAG4 (IntAct/BioGRID) [PMID 32296183]; TMEM147 (IntAct/BioGRID) [PMID 32296183]; TMEM17 (IntAct/BioGRID) [PMID 26638075]; TP53 (BioGRID) [PMID 32807901]; TRIM25 (BioGRID) [PMID 29117863]; WFS1 (IntAct) [PMID 32814053]; YAP1 (IntAct/BioGRID) [PMID 35044719].